# nucleic acid-templated transcription (GO:0097659)

Organism: Drosophila melanogaster
Source: FlyEnrichr library GO Biological Process 2018
Set type: genes annotated to a Gene Ontology biological process

Genes (30):
Arp5, Arp8, ash2, ATbp, bab1, bab2, Caf1-55, Cdk9, CG5641, CG6791, CG7101, csul, CycT, dac, E(bx), e(y)3, eya, hkb, Iswi, lgs, Nipped-A, Nurf-38, PolrMT, pygo, Rga,
spen, su(Hw), Swt1, tll, vri
